Gene class: Congenital muscular dystrophy
Species: Homo sapiens
Database: Human Protein Atlas

Genes (31):
LMNA COL6A1 B4GAT1 COL6A3 LARGE1 B3GALNT2 GMPPB COL6A2 RXYLT1 BET1 COL12A1 FKRP POMGNT1 TRIP4 LAMA2 GIPC1 CRPPA POMT1 ITGA7 INPP5K POMGNT2 DPM3 DPM2 CHKB POMT2
DAG1 GGPS1 FKTN GOSR2 POMK DPM1
